GO term: U6 snRNA 3'-end processing
Species: Gallus gallus
Database: Gene Ontology annotations
Description: Any process involved in forming the mature 3' end of a U6 snRNA molecule.
Identifier: GO:0034477
Synonyms: U6 snRNA 3' end processing
Parent terms: is a snRNA 3'-end processing
Aspect: biological process
Evidence codes: IBA biological aspect of ancestor; IEA electronic annotation

Genes annotated directly (1):
- USB1 (U6 snRNA biogenesis 1): involved in, IEA; IBA
